Organism: Homo sapiens
Source: Enrichr library Rare Diseases AutoRIF Gene Lists
Set type: genes associated with a disease
Resource: https://amp.pharm.mssm.edu/geneshot/

Genes (203):
ABCA1, ABCA2, ABCA3, ABCA4, ABCA7, ABCA8, ABCB1, ABCB10, ABCB4, ABCD1, ABCD2, ABCD3, ABCD4, ABCG1, ABCG2, ABCG4, ABO, ABR, ACLY, ACOX1, ACSBG1, ACSBG2, ADA, ADO, AGA,
AIF1, ALDH3A2, AMACR, AMN, APP, ATF6, ATR, B4GALT6, BAD, BAX, BCAP31, BGN, BID, C2, C3, C6, C7, C9, CA2, CASP3, CBS, CCL17, CCL22, CCL4, CD163,
CD19, CD1A, CD1B, CD1C, CD1D, CD34, CD44, CD59, CD68, CD86, CEL, CEPT1, CH25H, CLDN5, CNP, COIL, COL9A3, CRH, CSF3R, CTNNB1, CTNS, CYP4F2, CYP4F3, DBP, DHFR,
EBP, EDEM1, EHHADH, ELOVL1, ERG, FAS, FASN, FAT1, FGF2, G6PD, GABRA3, GAL, GALT, GFAP, GLS, GPX1, HBG1, HESX1, HEXA, HLA-DQB1, HLA-DRB1, HSD17B4, HSPB1, HSPB6, HSPB8,
HSPD1, ICAM1, ID4, IDH3G, IFITM1, IKBKB, IL10, IL1B, IL2, IL4, IL5, IL6, KIT, KLF4, KY, L1CAM, LBP, LHX4, LOX, LTB, MAG, MAK, MAL, MARCKS, MARCO,
MARS1, MBP, MC2R, MIP, MMP10, MMP2, MMP9, MOG, MPG, MRAP, MTHFR, MTOR, MTR, MTRR, MYC, MYRF, NDUFB8, NLRP3, NOS1, NOS2, NR0B1, NR1H3, PAH, PAM, PDF,
PDZD4, PEX1, PEX10, PEX12, PEX14, PEX19, PEX26, PEX6, PEX7, PGC, PGD, PLA2G4C, PLP1, PLXNB3, POLE, POMC, POR, PRKAA1, REN, RFC1, RHO, RNASEH2B, S100B, SCD, SCN1A,
SCP2, SCT, SHBG, SIRT1, SLC6A8, SOD2, SOX2, SOX3, SP1, SPART, SPR, SRD5A2, SREBF1, SREBF2, SRPK3, SSR4, ST14, STAR, STH, TAP2, TCF4, TIMP1, TJP1, TNF, TREX1,
TRO, UNC45A, VIT

Gene list: Adrenoleukodystrophy X-linked
